Organism: Homo sapiens
Source: Orphanet rare diseases and associated genes

Associated genes (1):
- MARS1 (methionyl-tRNA synthetase 1): disease-causing germline mutation(s) (loss of function), PMID:24103465 PMID:25913036

Disease: Severe early-onset pulmonary alveolar proteinosis due to MARS deficiency
A rare, genetic interstitial lung disease characterized by accumulation of lipoproteins in the pulmonary alveoli leading to restrictive lung disease and respiratory failure. Patients present with dyspnea, tachypnea, cough, failure to thrive, and digital clubbing. Liver disease have been described in some cases including hepatomegaly, steatosis, fibrosis or cirrhosis.
Identifier: ORPHA:440427
Parent terms: is a Genetic parenchymatous liver disease; is a Primary interstitial lung disease specific to childhood due to pulmonary surfactant protein anomalies; is a Rare parenchymal liver disease
